parasegment 13
Drosophila melanogaster, FlyBase phenotype annotations (phenotypic class, or the anatomical structure affected)

Embryonic metameric unit comprising the posterior compartment of abdominal segment 7 and the anterior compartment of abdominal segment 8.

Identifier: FBbt:00000151
Parent terms: is a parasegment
Child terms with annotated genes: abdominal segment 8 anterior compartment (2)

Genes whose perturbation gives this phenotype (4):
- Abd-B (Abdominal B): Abd-B<M4> PMID:16453854; Abd-B<64> (ectopic) PMID:10648236; Abd-B<F> PMID:16453854; 34 more
- abd-A (abdominal A): abd-A<M2> PMID:2575516; abd-A<C51> PMID:2575516; abd-A<MX3> PMID:2575516; 5 more
- ftz (fushi tarazu): ftz<3-413.hs> PMID:8852847; ftz<Δ274-302.hs> PMID:8852847; ftz<hs.PK> PMID:14654217; 2 more
- eIF4A (eukaryotic translation initiation factor 4A): eIF4A<162-7> PMID:8455559; eIF4A<162-18> PMID:8455559; eIF4A<162-5> PMID:8455559; 1 more

Further genes annotated to more specific terms (2):
- sdk (sidekick)
- sqh (spaghetti squash)
